Organism: Rattus norvegicus
Source: Alliance of Genome Resources disease annotations
Evidence codes: IEA electronic annotation; IEP expression pattern

Associated genes (15):
- Abcg2 (ATP binding cassette subfamily G member 2): implicated via orthology, IEA based on ABCG2 (Hsa)
- Abcg3 (ATP-binding cassette, subfamily G (WHITE), member 3): implicated via orthology, IEA based on ABCG2 (Hsa)
- Abcg3l2 (ATP-binding cassette, subfamily G (WHITE), member 3-like 2): implicated via orthology, IEA based on ABCG2 (Hsa)
- Abcg3l4 (ATP-binding cassette, subfamily G (WHITE), member 3-like 4): implicated via orthology, IEA based on ABCG2 (Hsa)
- Aicda (activation-induced cytidine deaminase): marker via orthology, IEA based on AICDA (Hsa)
- Bcl6 (BCL6, transcription repressor): implicated via orthology, IEA based on BCL6 (Hsa)
- Brd2 (bromodomain containing 2): implicated via orthology, IEA based on BRD2 (Hsa)
- Btk (Bruton tyrosine kinase): implicated via orthology, IEA based on BTK (Hsa)
- Cd40 (CD40 molecule): implicated via orthology, IEA based on CD40 (Hsa)
- Ezh2 (enhancer of zeste 2 polycomb repressive complex 2 subunit): implicated via orthology, IEA based on EZH2 (Hsa), Ezh2 (Mmu)
- Il21r (interleukin 21 receptor): implicated via orthology, IEA based on IL21R (Hsa)
- Lgals1 (galectin 1): marker, IEP PMID:16733672
- Nfatc2 (nuclear factor of activated T-cells 2): implicated via orthology, IEA based on NFATC2 (Hsa)
- Sdc1 (syndecan 1): marker via orthology, IEA based on SDC1 (Hsa)
- Tfrc (transferrin receptor): implicated via orthology, IEA based on TFRC (Hsa)

Further genes annotated to more specific terms (163):
Abl1, Ace, Akr1c1, Akr1c12l1, Akr1c13, Akr1c14, Akr1c19, Akr1c3, Akr1c3l1, Alb, Apoe, Atp6v1b1, Atp6v1b2, B2m, Bcl10, Bcl11a, Bcl2, Bcl2l10, Bcl2l2, Birc3, Calr, Card11, Cbl, Cbx7, Ccdc50,
Ccn1, Ccnd1, Ccnd2, Ccnd3, Cd22, Cd40lg, Cd46, Cd46l1, Cd79b, Cd86, Cdkn2a, Cdkn2b, Cfhr1, Chi3l1, Ctla4, Cxcr4, Cyp1a1, Cyp2c24, Cyp2c55, Cyp2c6, Cyp2c66, Cyp2d2, Cyp2d3, Cyp2d4, Cyp2d5,
Cyp3a2, Cyp3a23-3a1, Cyp3a9, Dicer1, Dis3, Dkc1, Dnmt3b, Dsg2, Eng, Ephx1, Ercc1, Ercc2, Exosc2, F13a1, F3, Fas, Faslg, Fcgr2a, Fcgr2al1, Fcgr3a, Fgg, Flt3, Flt3lg, Fto, Gnas,
Gpx1, Gpx3, Gstm1, Gstm2, Gstp1, Gstt1, H19, Hfe, Hk1, Icam1, Ifng, Igf2r, Ikzf1, Il10, Il1a, Il1b, Il1rn, Il4r, Il6, Irf4, Irf8, Kdsr, Kras, Lig4, Maf,
Malt1, Mefv, Met, Mir155, Mir17, Mir21, Mir23b, Mir320a, Mki67, Ms4a1, Mthfr, Mtr, Mtrr, Myb, Myc, Myd88, Nefh, Nfkbia, Nono, Notch2, Nox1, Nqo1, Nras, Pecam1, Pf4,
Pml, Polr1g, Pon1, Pramef12, Pramex1, Prdm1, Ranbp2, Rarres1, Rbp1, Robo1, Rragc, Rragd, RT1-B, RT1-Ba, RT1-Bb, Smurf2, Sod2, Sparc, Spp1, Stat5a, Tert, Tfpi, Tgfb1, Thbd, Tnf,
Tnfrsf10b, Tnfrsf17, Tnfsf13, Tp53, Tyms, Vegfa, Vma21, Xdh, Xpo5, Xrcc1, Xrcc3, Xrcc4, Xrcc5

Disease: B-cell lymphoma
A non-Hodgkin lymphoma that has material basis in B cells.
Identifier: DOID:707
Synonyms: B-cell lymphocytic neoplasm; B-cell lymphomas; B-Cell Non-Hodgkin Lymphoma, Somatic; B-cell non-Hodgkins lymphoma
Parent terms: is a non-Hodgkin lymphoma; is a leukocyte disease
Child terms with annotated genes: mantle cell lymphoma (8); marginal zone lymphoma (8); follicular lymphoma (12); lymphoplasmacytic lymphoma (7); B-lymphoblastic leukemia/lymphoma (62); large B-cell lymphoma (24); mature B-cell neoplasm (121)
